Set: single-stranded RNA binding (GO:0003727)
Species: Caenorhabditis elegans
Database: WormEnrichr library Coexpression Predicted GO Molecular Function 2018
Set type: genes predicted for the term from their co-expression with genes already linked to it

Genes (74):
icp-1 sup-26 src-1 npp-7 lat-1 cam-1 cyb-1 cdc-25.2 rsp-8 asd-1 pig-1 cbp-1 jmjd-2 taf-12 pcn-1 hmp-2 cdl-1 set-16 kin-4 sop-2 let-92 ced-9 lex-1 ran-1 csk-1
lag-1 ani-1 wdr-5.1 phf-10 paa-1 nono-1 tba-1 sam-10 alg-2 num-1 zfp-1 pie-1 mcm-10 snrp-200 vab-1 ergo-1 hrpa-1 mei-1 par-2 let-526 rga-4 ama-1 mep-1 egl-27 lin-54
imb-2 set-26 mbk-2 lem-4 htz-1 pop-1 tbb-1 tba-2 par-6 hda-1 mes-1 dpff-1 unc-71 mys-2 sup-17 plk-1 wnk-1 cyk-4 ham-3 mex-1 act-2 tbc-20 arid-1 tlk-1
